# WTAP

Organism: Homo sapiens
Source: Harmonizome dataset Pathway Commons Protein-Protein Interactions
Set type: interacting protein
Association: protein-protein associations from low-throughput or high-throughput protein-protein interaction data
Measurement: association by data aggregation

Wilms tumor 1 associated protein. The Wilms tumor suppressor gene WT1 appears to play a role in both transcriptional and posttranscriptional regulation of certain cellular genes. This gene encodes a WT1-associating protein, which is a ubiquitously expressed nuclear protein. Like WT1 protein, this protein is localized throughout the nucleoplasm as well as in speckles and partially colocalizes with splicing factors. Alternative splicing of this gene results in several transcript variants encoding three different isoforms. [provided by RefSeq, Jul 2012] (NCBI Entrez Gene Database, 9589)

Genes (15):
TAB1 METTL14 SH3KBP1 YWHAZ MAGEA11 METTL3 MMS19 UBC HNF4A YWHAQ WT1 CPNE1 PMPCB ELAVL1 CENPA

Link: http://www.ncbi.nlm.nih.gov/gene/9589
